Organism: Mus musculus
Source: Gene Ontology annotations
Aspect: molecular function
Evidence codes: ISO sequence orthology

Genes annotated directly (1):
- Slc11a2 (solute carrier family 11 (proton-coupled divalent metal ion transporters), member 2): enables, ISO

GO term: vanadium ion transmembrane transporter activity
Enables the transfer of vanadium (V) ions from one side of a membrane to the other.
Identifier: GO:0015100
Parent terms: is a transition metal ion transmembrane transporter activity
